Organism: Mus musculus
Source: Mouse Genome Informatics, Mammalian Phenotype annotations of single-gene genotypes

Genes whose perturbation gives this phenotype (79):
- Pla2g6 (phospholipase A2, group VI): Pla2g6<m1Sein>/Pla2g6<m1Sein> PMID:19893029
- Col1a1 (collagen, type I, alpha 1): Col1a1<m1Btlr>/Col1a1<m1Btlr> PMID:28916811
- Zic2 (zinc finger protein of the cerebellum 2): Zic2<tm1Jaru>/Zic2<tm1Jaru> PMID:10677508
- Ighmbp2 (immunoglobulin mu DNA binding protein 2): Ighmbp2<nmd-2J>/Ighmbp2<nmd-2J> PMID:7749225
- Egr2 (early growth response 2): Egr2<tm2Jmi>/Egr2<tm2Jmi> PMID:19244508
- Mtarc2 (mitochondrial amidoxime reducing component 2): Mtarc2<tm1.1Vlcg>/Mtarc2<tm1.1Vlcg> PMID:38437227
- Atp7a (ATPase, copper transporting, alpha polypeptide): Atp7a<Mo-8J>/Y; Atp7a<Mo-8J>/Atp7a<+>; Atp7a<Mo-ms>/Y PMID:20831904
- Gulo (gulonolactone (L-) oxidase): Gulo<sfx-2J>/Gulo<sfx-2J>
- Scn8a (sodium channel, voltage-gated, type VIII, alpha): Scn8a<med>/Scn8a<med>; Scn8a<4J>/Scn8a<4J>; Scn8a<5J>/Scn8a<5J> PMID:15170223; 8 more
- sno (snubnose): sno/sno PMID:782223
- Ifit2 (interferon-induced protein with tetratricopeptide repeats 2): Ifit2<tm1.1Gcs>/Ifit2<tm1.1Gcs> PMID:22615570
- Psap (prosaposin): Psap<tm2Suz>/Psap<tm2Suz> PMID:11371512; Psap<tm1Suz>/Psap<tm1Suz> PMID:9678511; Psap<tm1Ggb>/Psap<tm1Ggb> PMID:17353235; 1 more
- Mbp (myelin basic protein): Mbp<shi>/Mbp<shi> PMID:6168677
- Cdkn2a (cyclin dependent kinase inhibitor 2A): Cdkn2a<tm1Nesh>/Cdkn2a<tm1Nesh> PMID:14724566
- Fa2h (fatty acid 2-hydroxylase): Fa2h<tm1Meck>/Fa2h<tm1Meck> PMID:18815260
- Scyl1 (SCY1-like 1 (S. cerevisiae)): Scyl1<mdf>/Scyl1<mdf> PMID:7595654; Scyl1<tm1.1Spel>/Scyl1<tm1.1Spel> PMID:23175812
- Gbe1 (1,4-alpha-glucan branching enzyme 1): Gbe1<tm2.1Hoa>/Gbe1<tm2.1Hoa> PMID:26385640
- Cfh (complement component factor h): Cfh<tm1.1Song>/Cfh<tm1.1Song> PMID:28057640
- Sptbn4 (spectrin beta, non-erythrocytic 4): Sptbn4<qv>/Sptbn4<qv>
- Grid2 (glutamate receptor, ionotropic, delta 2): Grid2<ts3>/Grid2<ts3> PMID:25250835
- Tacc3 (transforming, acidic coiled-coil containing protein 3): Tacc3<tm1Tno>/Tacc3<tm1Tno> PMID:17359303
- Ryr1 (ryanodine receptor 1, skeletal muscle): Ryr1<tm1.1Dhm>/Ryr1<+> PMID:19959667
- Ndrg1 (N-myc downstream regulated gene 1): Ndrg1<tm1Myta>/Ndrg1<tm1Myta> PMID:21303696; Ndrg1<str>/Ndrg1<str> PMID:21303696
- Gpr161 (G protein-coupled receptor 161): Gpr161<vl>/Gpr161<vl> PMID:18250320
- Dll3 (delta like canonical Notch ligand 3): Dll3<pu-J>/Dll3<pu-J>
- Myh4 (myosin, heavy polypeptide 4, skeletal muscle): Myh4<arl>/Myh4<arl> PMID:22199023
- Tenm4 (teneurin transmembrane protein 4): Tenm4<Tg(Col2a1-Hspg2)2Yoya>/Tenm4<Tg(Col2a1-Hspg2)2Yoya> PMID:22915103
- Kif1a (kinesin family member 1A): Kif1a<lgdg-2J>/Kif1a<lgdg-2J>; Kif1a<lgdg>/Kif1a<lgdg>
- Plp1 (proteolipid protein (myelin) 1): Plp1<jp>/Y PMID:14169723; Plp1<tm1Kan>/Y PMID:24038504
- Hat1 (histone aminotransferase 1): Hat1<tm1.1Mrpa>/Hat1<+> PMID:31290578
- Wnt3a (WNT family member 3A): Wnt3a<tm1Amc>/Wnt3a<vt> PMID:8595882
- Ankfy1 (ankyrin repeat and FYVE domain containing 1): Ankfy1<Gt(RRE069)Byg>/Ankfy1<+> PMID:28588446
- Twsg1 (twisted gastrulation BMP signaling modulator 1): Twsg1<tm1.1Mboc>/Twsg1<tm1.1Mboc> PMID:15013800
- Uchl1 (ubiquitin carboxy-terminal hydrolase L1): Uchl1<tm1Dgen>/Uchl1<tm1Dgen> PMID:20080621
- Il36g (interleukin 36G): Il36g<tm1Lex>/Il36g<tm1Lex> PMID:31578266
- Vegfa (vascular endothelial growth factor A): Vegfa<tm2Pec>/Vegfa<tm2Pec> PMID:12847526
- Noto (notochord homeobox): Noto<tc>/Noto<tc> PMID:13837681; Noto<tc>/Noto<tc> PMID:15231714
- Tnf (tumor necrosis factor): Tnf<Bpsm1>/Tnf<+> PMID:26195802
- Cnp (2',3'-cyclic nucleotide 3' phosphodiesterase): Cnp<tm1(cre)Kan>/Cnp<tm1(cre)Kan> PMID:12590258
- Ltbp3 (latent transforming growth factor beta binding protein 3): Ltbp3<m1Btlr>/Ltbp3<m1Btlr>
- gnd (generalized neuroaxonal dystrophy): gnd/gnd PMID:1634998
- Chrng (cholinergic receptor, nicotinic, gamma polypeptide): Chrng<tm1Mtak>/Chrng<tm1Mtak> PMID:12101101
- Gaa (glucosidase, alpha, acid): Gaa<tm1Rabn>/Gaa<tm1Rabn> PMID:10838256; Gaa<tm2Rabn>/Gaa<tm2Rabn> PMID:10838256
- Mtm1 (X-linked myotubular myopathy gene 1): Mtm1<tm1.1Jman>/Y PMID:12391329
- Clcn1 (chloride channel, voltage-sensitive 1): Clcn1<adr-mto6J>/Clcn1<adr-mto6J>; Clcn1<adr-mto9J>/Clcn1<adr-mto9J>
- Pex10 (peroxisomal biogenesis factor 10): Pex10<m1Nisw>/Pex10<m1Nisw> PMID:25176044
- Atp2b1 (ATPase, Ca++ transporting, plasma membrane 1): Atp2b1<Tg(Thy1-CHMP2B*)1Rene>/Atp2b1<Tg(Thy1-CHMP2B*)1Rene> PMID:27329763
- inad: inad/inad PMID:15859351
- Suz12 (SUZ12 polycomb repressive complex 2 subunit): Suz12<tm1Xmir>/Suz12<+> PMID:19535498
- Fkbp8 (FK506 binding protein 8): Fkbp8<Gt(OST287985)Lex>/Fkbp8<Gt(OST287985)Lex> PMID:18003640
- Mpz (myelin protein zero): Mpz<ttrr>/Mpz<ttrr>
- aspb: aspb/aspb
- L1cam (L1 cell adhesion molecule): L1cam<tm1Sor>/Y PMID:9427628
- Nr1h2 (nuclear receptor subfamily 1, group H, member 2): Nr1h2<tm1Djm>/Nr1h2<tm1Djm> PMID:17166844
- Pmp22 (peripheral myelin protein 22): Pmp22<tm1Lnot>/Pmp22<tm1Lnot> PMID:16436605; Pmp22<Tr>/Pmp22<+> PMID:24539699; Pmp22<tm1Ueli>/Pmp22<tm1Ueli> PMID:7581450
- Btd (biotinidase): Btd<tm1Bwol>/Btd<tm1Bwol> PMID:21051254
- Ppt1 (palmitoyl-protein thioesterase 1): Ppt1<tm1Hof>/Ppt1<tm1Hof> PMID:11717424; Ppt1<tm1Aj>/Ppt1<tm1Aj> PMID:15649713
- Psen1 (presenilin 1): Psen1<tm2Psgh>/Psen1<tm2Psgh> PMID:11804702
- Rora (RAR-related orphan receptor alpha): Rora<tmgc26>/Rora<tmgc26> PMID:20722722
- Mdga2 (MAM domain containing glycosylphosphatidylinositol anchor 2): Mdga2<Tg(Prnp-PFN1*G118V)838Kiaei>/Mdga2<+> PMID:28040732
- Cacna2d2 (calcium channel, voltage-dependent, alpha 2/delta subunit 2): Cacna2d2<du>/Cacna2d2<du> PMID:4177347
- Cln8 (CLN8 transmembrane ER and ERGIC protein): Cln8<mnd>/Cln8<mnd> PMID:3783318
- Cycs (cytochrome c, somatic): Cycs<tm1Mak>/Cycs<tm1Mak> PMID:15907471
- Hexb (hexosaminidase B): Hexb<tm1Grv>/Hexb<tm1Grv> PMID:8789434
- Galc (galactosylceramidase): Galc<tm1Wngr>/Galc<tm1Wngr> PMID:11461188; Galc<twi>/Galc<twi>; Galc<m3Btlr>/Galc<m3Btlr>
- Epg5 (ectopic P-granules 5 autophagy tethering factor): Epg5<tm1Ygz>/Epg5<tm1Ygz> PMID:23479740
- Aire (autoimmune regulator): Aire<tm1Mand>/Aire<+> PMID:18414681
- Dbnl (drebrin-like): Dbnl<tm1Jwnd>/Dbnl<tm1Jwnd> PMID:16601697; Dbnl<tm1Jwnd>/Dbnl<+> PMID:16601697
- Tardbp (TAR DNA binding protein): Tardbp<tm3.1Ckjs>/Tardbp<+> PMID:31964415
- Ugt8a (UDP galactosyltransferase 8A): Ugt8a<tm1Pop>/Ugt8a<tm1Pop> PMID:8706126; Ugt8a<tm1Wst>/Ugt8a<tm1Wst> PMID:8917582
- Kcnj10 (potassium inwardly-rectifying channel, subfamily J, member 10): Kcnj10<tm1Lst>/Kcnj10<tm1Lst> PMID:11466414
- Cd86 (CD86 antigen): Cd86<tm1Shr>/Cd86<tm1Shr> PMID:11535635
- lz (lizard): lz/lz
- Lbx1 (ladybird homeobox 1): Lbx1<tm1Thbr>/Lbx1<tm1Thbr> PMID:10508520
- Ggt1 (gamma-glutamyltransferase 1): Ggt1<enu1>/Ggt1<enu1> PMID:9139708
- Coq9 (coenzyme Q9): Coq9<tm1.1Lcl>/Coq9<tm1.1Lcl> PMID:23255162
- Map1b (microtubule-associated protein 1B): Map1b<tm1Rak>/Map1b<+> PMID:8577753
- Lama2 (laminin, alpha 2): Lama2<tm1Eeng>/Lama2<tm1Eeng> PMID:9710454; Lama2<dy-2J>/Lama2<dy-2J> PMID:5434356; Lama2<dy-8J>/Lama2<dy-8J>; 1 more
- Mcoln1 (mucolipin 1): Mcoln1<tm1Sasl>/Mcoln1<tm1Sasl> PMID:17924347; Mcoln1<tm1Asoy>/Mcoln1<tm1Asoy> PMID:21111738

Phenotype: hindlimb paralysis
severe or complete loss of power of voluntary movement in the muscles of the hindlimb through injury or disease of it or its nerve supply
Identifier: MP:0000755
Synonyms: hind limb paralysis
Parent terms: is a limb paralysis
